Organism: Saccharomyces cerevisiae S288C
Source: Saccharomyces Genome Database phenotype annotations

Genes whose perturbation gives this phenotype (1):
- YDR109C (putative phosphotransferase): null, classical genetics, > 23-fold increase in D-ribulose relative to wt PMID:27909055

Phenotype: chemical compound accumulation: increased (D-ribulose)
Parent terms: is a chemical compound accumulation: increased
